HP_ABNORMAL_TEMPER_TANTRUMS
Homo sapiens, MSigDB 2026.2.Hs, Human Phenotype Ontology

Abnormal temper tantrums. Temper tantrums are brief episodes of extreme, unpleasant, and sometimes aggressive behaviors in response to frustration or anger, which are a normal part of development in toddlers. Temper tantrums that occur more frequently in a given time and/or are more severe in symptomatology and/or longer in duration and/or inappropriate for the given age compared to a temper tantrum that naturally occurs as a part of the developmental process are classified as abnormal temper tantrums. []

Exact source: HP:0025160

Members (40):
ACBD6, ADNP, ARPC4, CLCN3, CNTNAP2, CSNK2A1, CTCF, CTNNB1, DPF2, FOXP2, GBA1, GNAI1, KAT5, KDM6B, LRRC7, MAGEL2, MAU2, MYT1L, NDN, NOTCH3, OCA2, OFD1, PACS1, PAN2, PPP2R5D,
RAI1, RNU5B-1, RSRC1, SATB2, SCN8A, SETBP1, SIM1, SNRPN, SRCAP, TACO1, TAOK1, TLK2, TUBB2B, USP7, WARS2
